Complete or near-complete absence of specific antibody response to unconjugated pneumococcus polysaccharide
Homo sapiens, Human Phenotype Ontology gene annotations

The inability to synthesize postvaccination antibodies against a pneumococcus antigen, as measured by antibody titer determination following vaccination.

Identifier: HP:0410300
Parent terms: is a Decreased specific antibody response to unconjugated polysaccharide vaccine

Genes with this phenotype in their diseases (6):
- CASP8 (caspase 8): autoimmune lymphoproliferative syndrome type 2B (OMIM:607271, 2/2)
- CORO1A (coronin 1A): severe combined immunodeficiency due to CORO1A deficiency (OMIM:615401, 1/1)
- HYOU1 (hypoxia up-regulated 1): granulocytopenia with immunoglobulin abnormality (OMIM:233600, 1/1)
- IKBKG (inhibitor of nuclear factor kappa B kinase regulatory subunit gamma): autoinflammatory disease, X-linked (OMIM:301081, 1/4); ectodermal dysplasia and immunodeficiency 1 (OMIM:300291, 2/2)
- IRAK4 (interleukin 1 receptor associated kinase 4): immunodeficiency 67 (OMIM:607676, 1/1)
- TNFRSF13C (TNF receptor superfamily member 13C): immunodeficiency, common variable, 4 (OMIM:613494, 2/2)
